adenylate cyclase-inhibiting serotonin receptor signaling pathway
Gallus gallus, Gene Ontology annotations

An adenylate cyclase-inhibiting G protein-coupled receptor signaling pathway initiated by serotonin binding to its receptor, and ending with the regulation of a downstream cellular process.

Identifier: GO:0007198
Synonyms: serotonin receptor, adenylate cyclase inhibiting pathway
Parent terms: is a adenylate cyclase-inhibiting G protein-coupled receptor signaling pathway; is a G protein-coupled serotonin receptor signaling pathway
Aspect: biological process
Evidence codes: IBA biological aspect of ancestor; IEA electronic annotation

Genes annotated directly (7):
- HTR5A (5-hydroxytryptamine receptor 5A): involved in, IEA
- HTR4 (5-hydroxytryptamine receptor 4): involved in, IBA
- LOC422929 (histamine H2 receptor-like): involved in, IBA
- HTR1F (5-hydroxytryptamine receptor 1F): involved in, IBA; IEA
- HTR1E (5-hydroxytryptamine receptor 1E): involved in, IBA; IEA
- GNAI1 (G protein subunit alpha i1): involved in, IEA
- HTR1D (5-hydroxytryptamine receptor 1D): involved in, IBA
